Organism: Caenorhabditis elegans
Source: WormEnrichr library Phenotypes WormBase 2018
Set type: genes associated with a phenotype

Genes (32):
- cyp-35C1 (CYtochrome P450 family)
- mev-1 (Succinate dehydrogenase cytochrome b560 subunit, mitochondrial)
- flr-5
- daf-2 (Insulin-like receptor subunit beta;Protein kinase domain-containing protein;receptor protein-tyrosine kinase)
- cyp-35A5 (CYtochrome P450 family)
- slo-1 (BK channel;Calcium-activated potassium channel slo-1)
- sdhb-1 (Succinate dehydrogenase)
- unc-43 (Calcium/calmodulin-dependent protein kinase II association-domain domain-containing protein;Calcium/calmodulin-dependent protein kinase type II)
- eat-4 (Major facilitator superfamily (MFS) profile domain-containing protein;putative vesicular glutamate transporter eat-4)
- sup-40
- ben-1 (Tubulin beta chain)
- gpla-1 (Bursicon)
- eef-1B.1 (putative elongation factor 1-beta/1-delta 1)
- Y47G6A.14 (RING-type domain-containing protein)
- F54H12.5 (uncharacterized protein)
- Y47G6A.15 (DUF148 domain-containing protein)
- oga-1 (protein O-GlcNAcase)
- egl-9 (Hypoxia-inducible factor prolyl hydroxylase)
- glr-1 (Glutamate receptor 1)
- ogt-1 (UDP-N-acetylglucosamine--peptide N-acetylglucosaminyltransferase;protein O-GlcNAc transferase)
- phb-2 (Mitochondrial prohibitin complex protein 2)
- tom-1 (Lethal giant larvae homologue 2 domain-containing protein;V-SNARE coiled-coil homology domain-containing protein)
- M01A10.7 (ncRNA)
- spg-7 (AFG3-like protein spg-7)
- cyp-35A3 (CYtochrome P450 family)
- egl-8 (1-phosphatidylinositol 4,5-bisphosphate phosphodiesterase;1-phosphatidylinositol 4,5-bisphosphate phosphodiesterase beta egl-8;Phosphoinositide phospholipase C)
- egl-19 (Voltage-dependent L-type calcium channel subunit alpha)
- sdhd-1 (Putative succinate dehydrogenase)
- ser-7 (G-protein coupled receptors family 1 profile domain-containing protein)
- unc-60 (Actin-depolymerizing factor 2)
- ser-1 (G-protein coupled receptors family 1 profile domain-containing protein)
- cyp-35A1 (CYtochrome P450 family)

Gene list: drug resistant WBPhenotype:0000011
